Organism: Homo sapiens
Source: miEAA, miRWalk GO mature

microRNAs (56):
hsa-miR-1226-3p, hsa-miR-378a-5p, hsa-miR-22-3p, hsa-miR-155-5p, hsa-miR-222-3p, hsa-miR-125a-5p, hsa-miR-324-5p, hsa-miR-10a-5p, hsa-miR-26b-5p, hsa-miR-503-5p, hsa-miR-23b-3p, hsa-miR-16-5p, hsa-miR-93-3p, hsa-let-7a-5p, hsa-miR-92a-3p, hsa-miR-149-5p, hsa-let-7e-5p, hsa-miR-18a-3p, hsa-miR-221-3p, hsa-miR-423-5p, hsa-miR-744-5p, hsa-let-7f-5p, hsa-miR-766-3p, hsa-miR-106b-3p, hsa-miR-24-3p,
hsa-miR-186-5p, hsa-miR-425-3p, hsa-miR-1-3p, hsa-miR-615-3p, hsa-miR-505-5p, hsa-miR-124-3p, hsa-miR-185-5p, hsa-miR-1914-3p, hsa-miR-100-5p, hsa-miR-125b-5p, hsa-miR-30a-5p, hsa-miR-193b-3p, hsa-miR-484, hsa-miR-99a-5p, hsa-miR-652-3p, hsa-miR-1247-5p, hsa-miR-1301-3p, hsa-miR-296-3p, hsa-miR-331-3p, hsa-miR-1260b, hsa-miR-30c-5p, hsa-miR-18a-5p, hsa-miR-93-5p, hsa-let-7b-5p, hsa-miR-505-3p,
hsa-miR-339-5p, hsa-miR-324-3p, hsa-miR-877-3p, hsa-miR-92b-3p, hsa-miR-193a-5p, hsa-miR-342-3p

microRNA set: GO0000049 trna binding
